# developmental and epileptic encephalopathy 96

Organism: Mus musculus
Source: Alliance of Genome Resources disease annotations
Evidence codes: IEA electronic annotation

A developmental and epileptic encephalopathy characterized by onset of seizures in the first days or weeks of life that has material basis in heterozygous mutation in the NSF gene on chromosome 17q21.

Associated genes (1):
- Nsf (N-ethylmaleimide sensitive fusion protein): implicated via orthology, IEA based on NSF (Hsa)

Identifier: DOID:0070377
Synonyms: DEE96
Parent terms: is a autosomal dominant disease; is a developmental and epileptic encephalopathy
